Organism: Homo sapiens
Source: KEA3, PIPs library
Content: binding partners predicted by PIPs

Interacting proteins (13):
- EFNB1 (ephrin B1)
- EFNB2 (ephrin B2)
- EGFR (epidermal growth factor receptor)
- ERBB2 (erb-b2 receptor tyrosine kinase 2)
- FYN (FYN proto-oncogene, Src family tyrosine kinase)
- KDR (kinase insert domain receptor)
- KPNA2 (karyopherin subunit alpha 2)
- NOS2 (nitric oxide synthase 2)
- PRKCE (protein kinase C epsilon)
- SGK1 (serum/glucocorticoid regulated kinase 1)
- SGK2 (serum/glucocorticoid regulated kinase 2)
- SGK3 (serum/glucocorticoid regulated kinase family member 3)
- VEGFD (vascular endothelial growth factor D)

Kinase: ILK (integrin linked kinase)
